Organism: Saccharomyces cerevisiae S288C
Source: Saccharomyces Genome Database phenotype annotations

Genes whose perturbation gives this phenotype (1):
- DCI1 (putative dodecenoyl-CoA isomerase DCI1): null, classical genetics PMID:32049589

Phenotype: resistance to chemicals: increased (acetylsalicylic acid)
Parent terms: is a resistance to chemicals: increased
